Gene set: ubiquitin conjugating enzyme activity (GO:0061631)
Species: Saccharomyces cerevisiae
Database: YeastEnrichr library GO Molecular Function 2018
Set type: genes annotated to a Gene Ontology molecular function

Genes (14):
- CDC34 (SCF E2 ubiquitin-protein ligase catalytic subunit CDC34)
- HUL5 (ubiquitin-ubiquitin ligase HUL5)
- MMS2 (E2 ubiquitin-conjugating protein MMS2)
- PEX4 (E2 ubiquitin-protein ligase peroxin 4)
- RAD6 (E2 ubiquitin-conjugating protein RAD6)
- UBC1 (E2 ubiquitin-conjugating protein UBC1)
- UBC11 (putative E2 ubiquitin-protein ligase UBC11)
- UBC12 (NEDD8-conjugating protein UBC12)
- UBC13 (E2 ubiquitin-conjugating protein UBC13)
- UBC4 (E2 ubiquitin-conjugating protein UBC4)
- UBC5 (E2 ubiquitin-conjugating protein UBC5)
- UBC6 (E2 ubiquitin-conjugating protein UBC6)
- UBC7 (E2 ubiquitin-conjugating protein UBC7)
- UBC8 (E2 ubiquitin-conjugating protein UBC8)
